gga-miR-2184a-5p
Gallus gallus, miRDB v6.0

Method: targets predicted by MirTarget, scored from 50 to 100; a score above 80 is most likely real

Predicted targets, score 80 to 90 (217):
CAPN2, SPOPL, ASAP1, CDC42BPA, KCNA6, TAFA5, PLEKHA1, SULT4A1, BCLAF1, EPHA5, HAPLN1, LIN28B, ZCCHC2, DUSP1, SLC39A6, FSHB, ETNK1, SPAST, PPP1R21, MFSD6, LIFR, FRRS1L, SRSF2, CERK, USP34,
ARL6IP1, PENK, SLC38A9, SOX1, DUSP16, ZBED4, CACNB2, RGMB, EMP1, CCDC186, DYRK2, GRIA2, LOC769000, BAIAP2L1, EAF2, TSPAN17, PIP4K2A, CDK19, ZMYND11, ZDHHC15, BTG2, EPN2, RAB1B, SDF4, EML5,
CDK8, PPP4R1, EFCAB1, PHF20L1, LOC107053870, PCDH18, SLK, TBPL1, MKL2, AFAP1L2, U2AF1, GPATCH11, MYCN, RCOR1, TNPO1, USP12-like, BLTP1, MSI1, TMEM271, SATB1, SPOCK3, CD274, CCSER1, INPP4A, MAP3K4,
GALNT1, THSD4, CUL4A, SESN3, TFB1M, PLRG1, BCAT1, CCR2, CHIC2, PDS5B, IQSEC1, COL4A5, RABGAP1, VPS26A, LOC422106, OVALY, AP3S1, KLHL20, MSX1, OXCT1, LRATD1, SLC13A1, TMEM65, MCM8, GABRA1,
ANTXR2, AEBP2, FBXL3, PBRM1, E2F8, SEMA5B, KLF13, G3BP2, PTPN9, HOXB3, CTDSPL2, ADAMTS17, MAPKAP1, TSHZ3, TM9SF3, ATG12, FLI1, SAMD8, MUC13, GATA5, RGS7BP, ARNTL2, BTBD3, DGKE, SLC13A2,
PRSS35, NAPEPLD, PTAR1, CAMSAP2, TRAPPC8, HTR4, PRKAR1A, CEMIP2, CFDP1, TRAF3, ROCK2, C16orf52, MTMR2, CHKA, SLTM, XIRP1, HEY2, FAM126B, TXNDC12, HS6ST1, LOC770277, PHTF2, SALL3, STXBP4, PDE7A,
SFRP4, ABRAXAS1, SOX30, RASD2, CCDC169, MAGI3, GRM1, TBL1XR1, ANK3, ARHGEF6, ZC3H12B, MTMR8, PDXDC1, CPEB2, STX18, KBTBD2, PGD, PRMT1, MIDEAS, ARVCF, ZBTB18, SRSF3, ATXN1L, NRP1, YWHAE,
HCFC2, MFN1, RBBP7, RAB43, TASP1, SLC4A4, GAS2L3, PRR14L, E2F3, ARL15, ARID4B, CPEB1, EMB, TAF11, ITIH3, TRIP11, DCBLD2, PDPK1, KLHL31, SNAP23, ZEB1, PTPN13, RHPN2, SORCS3, CKAP5,
MYO1E, ELOVL5, NCF4, EZH2, BNIP3L, TMPO, SLC22A23, MAP3K1, PTPRR, IL5RA, HDGFRP3, PDE9A, EIF5, PAK2, SLC39A10, LRAT, CD109

Predicted targets, score 90 to 100 (137):
- ABHD17B (abhydrolase domain containing 17B)
- ABHD17C (abhydrolase domain containing 17C)
- ADAM12 (ADAM metallopeptidase domain 12)
- ADAMTS3 (ADAM metallopeptidase with thrombospondin type 1 motif 3)
- ADGRG6 (adhesion G protein-coupled receptor G6)
- ADGRL2 (adhesion G protein-coupled receptor L2)
- AFDN (afadin, adherens junction formation factor)
- ANKRD12 (ankyrin repeat domain 12)
- ANKRD50 (ankyrin repeat domain 50)
- AP1G1 (adaptor related protein complex 1 gamma 1 subunit)
- ATAD2B (ATPase family, AAA domain containing 2B)
- ATP1B1 (ATPase Na+/K+ transporting subunit beta 1)
- ATXN1 (ataxin 1)
- ATXN7 (ataxin 7)
- BBX (BBX, HMG-box containing)
- BMP2K (BMP2 inducible kinase)
- C1GALT1 (core 1 synthase, glycoprotein-N-acetylgalactosamine 3-beta-galactosyltransferase 1)
- C1orf21 (C1orf21 homolog)
- C2CD2 (C2 calcium dependent domain containing 2)
- CAMK2D (calcium/calmodulin dependent protein kinase II delta)
- CCNT2 (cyclin T2)
- CDK6 (cyclin dependent kinase 6)
- CDYL (chromodomain Y-like)
- CEP350 (centrosomal protein 350)
- CREB1 (cAMP responsive element binding protein 1)
- CUL4B (cullin 4B)
- DIPK2A (divergent protein kinase domain 2A)
- DISC1 (disrupted in schizophrenia 1)
- DNAAF9 (dynein axonemal assembly factor 9)
- ENPP2 (ectonucleotide pyrophosphatase/phosphodiesterase 2)
- ERO1B (endoplasmic reticulum oxidoreductase 1 beta)
- FBN2 (fibrillin 2)
- FER (fer (fps/fes related) tyrosine kinase)
- FUT9 (fucosyltransferase 9)
- GALNT9 (polypeptide N-acetylgalactosaminyltransferase 9)
- GCLC (glutamate-cysteine ligase catalytic subunit)
- GNA13 (G protein subunit alpha 13)
- GNPDA2 (glucosamine-6-phosphate deaminase 2)
- HDAC11 (histone deacetylase 11)
- HIPK3 (homeodomain interacting protein kinase 3)
- HNRNPAB (heterogeneous nuclear ribonucleoprotein A/B)
- HTRA3 (HtrA serine peptidase 3)
- INO80D (INO80 complex subunit D)
- KCND2 (potassium voltage-gated channel subfamily D member 2)
- KIF13A (kinesin family member 13A)
- KITLG (KIT ligand)
- KLF3 (Kruppel-like factor 3 (basic))
- KPNA3 (karyopherin subunit alpha 3)
- LGR4 (leucine rich repeat containing G protein-coupled receptor 4)
- LMAN1L (lectin, mannose binding 1 like)
- LMO3 (LIM domain only 3)
- LOC419112 (transmembrane protein 110-like)
- LPIN2 (lipin 2)
- LRCH2 (leucine rich repeats and calponin homology domain containing 2)
- LRRC2 (leucine rich repeat containing 2)
- LRRC56 (leucine rich repeat containing 56)
- LSM14B (LSM family member 14B)
- MAGI2 (membrane associated guanylate kinase, WW and PDZ domain containing 2)
- MANEA (mannosidase endo-alpha)
- MAP3K13 (mitogen-activated protein kinase kinase kinase 13)
- MAP3K9 (mitogen-activated protein kinase kinase kinase 9)
- MAPK4 (mitogen-activated protein kinase 4)
- MARCHF5 (membrane associated ring-CH-type finger 5)
- MARCHF7 (membrane associated ring-CH-type finger 7)
- MARK1 (microtubule affinity regulating kinase 1)
- MBNL3 (muscleblind like splicing regulator 3)
- MEF2A (myocyte enhancer factor 2A)
- MEGF10 (multiple EGF like domains 10)
- MFAP5 (microfibrillar associated protein 5)
- MMD (monocyte to macrophage differentiation associated)
- MOB4 (MOB family member 4, phocein)
- MTMR10 (myotubularin related protein 10)
- NCOA3 (nuclear receptor coactivator 3)
- NDUFAF7 (NADH:ubiquinone oxidoreductase complex assembly factor 7)
- NR5A2 (nuclear receptor subfamily 5 group A member 2)
- NTNG1 (netrin G1)
- OPTN (optineurin)
- PBX3 (PBX homeobox 3)
- PDP1 (pyruvate dehyrogenase phosphatase catalytic subunit 1)
- PHF3 (PHD finger protein 3)
- PHF6 (PHD finger protein 6)
- PIK3CG (phosphatidylinositol-4,5-bisphosphate 3-kinase catalytic subunit gamma)
- PLEKHO2 (pleckstrin homology domain containing O2)
- PLPPR5 (phospholipid phosphatase related 5)
- POU2F1 (POU class 2 homeobox 1)
- PPFIA1 (PTPRF interacting protein alpha 1)
- PPP2R2A (protein phosphatase 2 regulatory subunit Balpha)
- PPP2R5E (protein phosphatase 2 regulatory subunit B'epsilon)
- PROX1 (prospero homeobox 1)
- PTCH1 (patched 1)
- PURA (purine rich element binding protein A)
- QKI (QKI, KH domain containing RNA binding)
- RAB11FIP4 (RAB11 family interacting protein 4)
- RAB3C (RAB3C, member RAS oncogene family)
- RAD23B (RAD23 homolog B, nucleotide excision repair protein)
- RASA1 (RAS p21 protein activator 1)
- RASGRP1 (RAS guanyl releasing protein 1)
- RBM38 (RNA binding motif protein 38)
- RCN1 (reticulocalbin 1)
- RFX6 (regulatory factor X6)
- RNF111 (ring finger protein 111)
- RNPC3 (RNA binding region (RNP1, RRM) containing 3)
- ROCK1 (Rho-associated, coiled-coil containing protein kinase 1)
- RTF1 (RTF1 homolog, Paf1/RNA polymerase II complex component)
- SELENOK (selenoprotein K)
- SEPHS1 (selenophosphate synthetase 1)
- SEPTIN7 (septin 7)
- SETD5 (SET domain containing 5)
- SHISA6 (shisa family member 6)
- SHPRH (SNF2 histone linker PHD RING helicase)
- SLC12A2 (solute carrier family 12 member 2)
- SLC1A1 (solute carrier family 1 member 1)
- SLC20A2 (solute carrier family 20 member 2)
- SNN (stannin)
- SPATA2 (spermatogenesis associated 2)
- SRSF10 (serine/arginine-rich splicing factor 10)
- STC1 (stanniocalcin 1)
- STRN3 (striatin 3)
- SWAP70 (switching B cell complex subunit SWAP70)
- TBC1D12 (TBC1 domain family member 12)
- TENM3 (teneurin transmembrane protein 3)
- TET2 (tet methylcytosine dioxygenase 2)
- TGDS (TDP-glucose 4,6-dehydratase)
- TMCC1 (transmembrane and coiled-coil domain family 1)
- TRHDE (thyrotropin releasing hormone degrading enzyme)
- TRIM24 (tripartite motif containing 24)
- TROVE2 (TROVE domain family member 2)
- UBA2 (ubiquitin like modifier activating enzyme 2)
- UBQLN1 (ubiquilin 1)
- UBR3 (ubiquitin protein ligase E3 component n-recognin 3 (putative))
- WWTR1 (WW domain containing transcription regulator 1)
- XKR6 (XK related 6)
- YIPF5 (Yip1 domain family member 5)
- ZDHHC21 (zinc finger DHHC-type containing 21)
- ZFHX3 (zinc finger homeobox 3)
- ZFHX4 (zinc finger homeobox 4)
- ZNF703 (zinc finger protein 703)

Transcript models since retired from RefSeq, score 80 or more (262):
XM_015284847 XM_015296698 XM_015291427 XM_015293158 XM_004941619 XM_004938480 XM_015277780 XM_004942407 XM_015295121 XM_421853 XM_015277572 XM_015290143 XM_015285308 XM_015290496 XM_015288956 XM_015282171 XM_015293293 XM_015293464 XM_015284853 XM_015284326 XM_015278254 XM_015292730 XM_015294188 XM_015298713 XM_015290885
XM_015292444 XM_015283527 XM_015283526 XM_015293053 XM_015297556 XM_015283899 XM_015289465 XM_015284841 XM_015278248 XM_015278247 XM_015289192 XM_015284848 XM_015278509 XM_015281477 XM_015289372 XM_015278246 XM_015275136 XM_015286879 XM_004934926 XM_004944723 XM_015289199 XM_015292114 XM_015292479 XM_015276503 XM_015275735
XM_015279387 XM_015277567 XM_003640755 XM_015290742 XM_004940409 XM_015289185 XM_015299426 XM_015278253 XM_015292264 XM_004939737 XM_015278746 XM_015283503 XM_015288658 XM_015290495 XM_015300547 XM_015275975 XM_015292700 XM_015290433 XM_015283135 XM_015292825 XM_015282508 XM_015279322 XM_015292115 XM_015288597 XM_015290136
XM_015284850 XM_015286046 XM_015288066 XM_421376 XM_015293747 XM_004947055 XM_015290139 XM_015275753 XM_015289726 XM_015287032 XM_015284730 XM_015275138 XM_015291728 XM_015283514 XM_015277773 XM_015300310 XM_429858 XM_418657 XM_015293746 XM_004942406 XM_004942402 XM_004938282 XM_015285351 XM_004935456 XM_015283026
XM_015278903 XM_015275736 XM_015276045 XM_004944560 XM_015275133 XM_015294275 XM_015290147 XM_015276407 XM_004935234 XM_015290144 XM_015290145 XM_015275131 XM_015292263 XM_015280341 XM_004935478 XM_015287892 XM_015282932 XM_015283134 XM_015276405 XM_015283511 XM_015275139 XM_015285356 XM_015297371 XM_015277566 XM_015283510
XM_015276224 XM_015300303 XM_015275147 XM_015276499 XM_015287818 XM_015278245 XM_015290176 XM_015283512 XM_015278910 XM_004940455 XM_015284851 XM_015276406 XM_015276408 XM_015275814 XM_015289971 XM_015284849 XM_015275148 XM_015275135 XM_015292729 XM_015290497 XM_004938489 XM_416410 XM_015283621 XM_015275812 XM_015282931
XM_015297676 XM_004938482 XM_015287823 XM_015291206 XM_015289373 XM_015293052 XM_015284324 XM_015296699 XM_015283515 XM_015297810 XM_015284080 XM_015283966 XM_015295865 XM_015283110 XM_015282600 XM_414415 XM_015293637 XM_015300294 XM_015300318 XM_015275146 XM_015286513 XM_015288813 XM_015290354 XM_001232100 XM_015288072
XM_015280708 XM_015275402 XM_004936438 XM_015289467 XM_015275134 XM_015283509 XM_015296697 XM_015275967 XM_004942404 XM_015289190 XM_004935457 XM_422176 XM_015274715 XM_015275811 XM_419527 XM_015288945 XM_004939917 XM_015280597 XM_015275149 XM_015275955 XM_004941621 XM_015283520 XM_015292023 XM_015280248 XM_015276500
XM_015291424 XM_015293465 XM_015282905 XM_015275963 XM_015281656 XM_015278293 XM_015279386 XM_003642990 XM_015289468 XM_015278292 XM_015290140 XM_015299431 XM_015292480 XM_015284320 XM_004941735 XM_015289970 XM_015275682 XM_015290874 XM_015276501 XM_004945071 XM_015293455 XM_015281398 XM_015283508 XM_015284323 XM_015284279
XM_015278249 XM_004938101 XM_015284322 XM_015291907 XM_015294274 XM_015275714 XM_015279914 XM_004939730 XM_015280344 XM_015296696 XM_015278255 XM_015284325 XM_015291426 XM_421849 XM_015283950 XM_015299428 XM_015276409 XM_015296342 XM_015278489 XM_015275137 XM_015289973 XM_015276502 XM_015283951 XM_015275962 XM_015291913
XM_003642612 XM_015287631 XM_015293054 XM_015281985 XM_015290428 XM_004938488 XM_015291213 XM_004941906 XM_015290427 XM_015283900 XM_004937965 XM_015280105
